# resistance to chemicals: increased (zinc sulfate)

Organism: Saccharomyces cerevisiae S288C
Source: Saccharomyces Genome Database phenotype annotations

Genes whose perturbation gives this phenotype (1):
- CKA2 (casein kinase 2 catalytic subunit CKA2): null, homozygous diploid PMID:28194465

Parent terms: is a resistance to chemicals: increased
